Phenotype: renal tubule
Species: Danio rerio
Database: ZFIN single-gene phenotypes, by affected structure or process
Description: Renal duct that collects filtrate from the renal corpuscle and transports it to the collecting duct.  Different parts of the renal tubule reabsorb specific components of the filtrate to leave only waste.
Identifier: ZFA:0001287
Synonyms: mesonephric tubule; renal tubules
Parent terms: is a renal duct; part of nephron
Child terms with annotated genes: proximal convoluted tubule (8); proximal straight tubule (2); distal early tubule (1)
Aspect: zebrafish anatomy

Genes whose perturbation gives this phenotype (16):
- alms1 (ALMS1 centrosome and basal body associated protein): (dilated) alms1<umd2/umd2> ZDB-PUB-190621-9
- cdc42 (cell division cycle 42): (dilated) WT + MO1-cdc42 ZDB-PUB-130709-72
- cdk20 (cyclin dependent kinase 20): (cilium curled) WT + MO2-cdk20 ZDB-PUB-100223-34; (cilium curled) WT + MO1-cdk20 ZDB-PUB-100223-34
- clcn7 (Cl-/H+ antiporter 7): (lysosomal protein catabolic process decreased occurrence) clcn7<zh606/zh606>; zf2113Tg ZDB-PUB-200221-2; (vesicle increased size) clcn7<zh606/zh606>; zf2113Tg ZDB-PUB-200221-2
- ctns (cystinosin, lysosomal cystine transporter): (autophagy occurrence) ctns<zh601/zh601> ZDB-PUB-180921-18
- f11r.1 (F11 receptor, tandem duplicate 1): (absent) f11r.1<sd43/sd43> ZDB-PUB-230501-42
- gla (galactosidase, alpha): (cytoplasm absent) gla<huh1/huh1> (AB/TU) ZDB-PUB-220305-7
- ift88 (intraflagellar transport 88 homolog): (dilated) AB + MO2-ift88 ZDB-PUB-150404-4
- lrp2a (low density lipoprotein receptor-related protein 2a): (endocytic vesicle decreased amount) lrp2a<zh605/zh605>; zf2113Tg ZDB-PUB-200221-2
- npc1 (Niemann-Pick disease, type C1): (vacuole increased amount) npc1<zf3970/zf3970> (AB) ZDB-PUB-230404-50; (lipid increased amount) npc1<zf3970/zf3970> (AB) ZDB-PUB-230404-50; (absent) npc1<zf3971/zf3971> (AB) ZDB-PUB-230404-50; 3 more
- pacsin2 (protein kinase C and casein kinase substrate in neurons 2): (endocytosis decreased process quality) AB + MO2-pacsin2 ZDB-PUB-220527-7; (endocytosis decreased process quality) AB + MO1-pacsin2 ZDB-PUB-220527-7
- ponzr1 (plac8 onzin related protein 1): (morphology) WT + MO1-ponzr1 ZDB-PUB-070122-38
- tbc1d32 (TBC1 domain family, member 32): (cilium curled) WT + MO1-tbc1d32 ZDB-PUB-100223-34; (cilium curled) WT + MO2-tbc1d32 ZDB-PUB-100223-34
- trpm7 (transient receptor potential cation channel, subfamily M, member 7): (calcified) trpm7<j124e1/j124e1> ZDB-PUB-050413-15
- tulp3 (TUB like protein 3): (cystic) tulp3<uf3/uf3>; li1Tg (AB/TL) ZDB-PUB-220410-4
- wnt5a (wingless-type MMTV integration site family, member 5a): (dilated) WT + MO2-wnt5a ZDB-PUB-141123-7

Further genes annotated to more specific terms (7):
- bbs4 (Bardet-Biedl syndrome 4)
- cep55l (centrosomal protein 55 like)
- fn1a (fibronectin 1a)
- ncapg2 (non-SMC condensin II complex, subunit G2)
- ocrl (OCRL inositol polyphosphate-5-phosphatase)
- tmem260 (transmembrane protein 260)
- usp38 (ubiquitin specific peptidase 38)
